non-syndromic X-linked intellectual disability 103
Xenopus laevis, Alliance of Genome Resources disease annotations

A non-syndromic X-linked intellectual disability characterized by intellectual disability and facial feature anomalies that has material basis in hemizygous mutation in the KLHL15 gene on chromosome Xp22.11.

Identifier: DOID:0112020
Synonyms: INTELLECTUAL DISABILITY, X-LINKED 103; KLHL15-RELATED CONDITION; MRX103; XLID103; X-linked intellectual developmental disorder 103; X-linked mental retardation 103
Parent terms: is a non-syndromic X-linked intellectual disability; is a X-linked recessive disease
Evidence codes: IEA electronic annotation

Associated genes (2):
- klhl15.L (kelch like family member 15 L homeolog): implicated via orthology, IEA based on KLHL15 (Hsa)
- klhl15.S (kelch like family member 15 S homeolog): implicated via orthology, IEA based on KLHL15 (Hsa)
